Organism: Homo sapiens
Source: DisGeNET, all sources
Class: Disease or Syndrome

Score below 0.1, mostly text-mined (7):
- CSF2 (colony stimulating factor 2)
- LAMC2 (laminin subunit gamma 2)
- ICAM1 (intercellular adhesion molecule 1)
- IL4 (interleukin 4)
- PTX3 (pentraxin 3)
- S100B (S100 calcium binding protein B)
- TNF (tumor necrosis factor)

Disease: Enterovirus meningitis
UMLS: C0276430
